# mandible condylar condensation

Organism: Mus musculus
Source: Alliance of Genome Resources curated wild-type expression
Aspect: anatomical structure

Genes expressed here (16):
- Acan (aggrecan): (TS22, RT-PCR) PMID:26428891
- C1qtnf3 (C1q and tumor necrosis factor related protein 3): (TS22, RT-PCR) PMID:21371032
- Col2a1 (collagen, type II, alpha 1): (TS22, RNA in situ) PMID:18514492; (TS22, immunohistochemistry) PMID:17182356
- Dmp1 (dentin matrix protein 1): (TS22, RT-PCR) PMID:26428891
- Fam20b (FAM20B, glycosaminoglycan xylosylkinase): (TS22, RNA in situ) PMID:40362273
- H4c3 (H4 clustered histone 3): (TS22, RNA in situ) PMID:22427063
- Hspg2 (perlecan (heparan sulfate proteoglycan 2)): (TS22, RT-PCR) PMID:26428891
- Ihh (Indian hedgehog): (TS21, RNA in situ) PMID:18514492
- Mepe (matrix extracellular phosphoglycoprotein with ASARM motif (bone)): (TS22, RT-PCR) PMID:26428891
- Runx2 (runt related transcription factor 2): (TS21, RNA in situ) PMID:18514492; (TS22, immunohistochemistry) PMID:17182356; 1 more
- Shox2 (SHOX homeobox 2): (TS21, RNA in situ) PMID:18514492
- Sox9 (SRY (sex determining region Y)-box 9): (TS22, RNA in situ) PMID:22427063; (TS21, RNA in situ) PMID:18514492; 1 more
- Sp7 (Sp7 transcription factor 7): (TS21, RNA in situ) PMID:18514492
- Spp1 (secreted phosphoprotein 1): (TS22, immunohistochemistry) PMID:17182356
- Tnc (tenascin C): (TS22, RNA in situ) PMID:33219434
- Trps1 (transcriptional repressor GATA binding 1): (TS22, RNA in situ) PMID:22427063

Identifier: EMAPA:38131
Parent terms: part of mandible ramus
